cellular response to reactive nitrogen species
Saccharomyces cerevisiae S288C, Gene Ontology annotations

Any process that results in a change in state or activity of a cell (in terms of movement, secretion, enzyme production, gene expression, etc.) as a result of a reactive nitrogen species stimulus.

Identifier: GO:1902170
Parent terms: is a cellular response to nitrogen compound
Aspect: biological process
Evidence codes: IMP mutant phenotype

Genes annotated directly (1):
- YHB1 (flavohemoglobin): involved in, IMP PMID:27341336
